Organism: Xenopus laevis
Source: Gene Ontology annotations
Aspect: biological process
Evidence codes: IMP mutant phenotype

Genes annotated directly (1):
- lbx1.L (ladybird homeobox 1 L homeolog): acts upstream of or within, IMP PMID:16339190

GO term: myoblast proliferation
The multiplication or reproduction of myoblasts, resulting in the expansion of a myoblast cell population. A myoblast is a mononucleate cell type that, by fusion with other myoblasts, gives rise to the myotubes that eventually develop into skeletal muscle fibers.
Identifier: GO:0051450
Parent terms: is a cell population proliferation
